Relations of Homo sapiens SEMA4A in MSigDB transcription factor motif sets, through Pathway Commons

SEMA4A has its expression controlled by ELK1; MAF; MEIS1; NR1H4; REPIN1; RUNX1; SMAD1; SP1; TFCP2; VDR.